cel-miR-1821
Caenorhabditis elegans, TargetScan Worm 6.2

Method: predicted from conserved seed matches in 3' UTRs; 8mer sites are usually the strongest, then 7mer-m8 and 7mer-A1

Predicted targets with a conserved site (38):
let-607, hrpr-1, frpr-9, tra-2, T14B1.1, bre-1, Y73B6BL.27, myrf-1, pmk-2, T05B4.12, mec-2, bath-44, F54F12.2, M03D4.4, ncx-3, lmn-1, F26G1.2, F15B9.8, dab-1, R07E5.7, itm-2, fig-1, scd-1, ubc-8, lpr-3,
unk-1, gid-2, T19A5.3, saeg-2, nhl-2, sox-2, slc-25A29, prdh-1, dpy-10, pqn-89, hlh-11, R02D5.1, pkd-2
